Gene set: WP_HALLMARK_OF_CANCER_METASTASIS_AND_EPITHELIAL_TO_MESENCHYMAL_TRANSITION
Species: Homo sapiens
Database: MSigDB 2026.2.Hs, WikiPathways
Description: Hallmark of cancer metastasis and epithelial to mesenchymal transition
Exact source: WP5469

Members (23):
ELF5 FOXC2 KDM1A HDAC1 PRRX1 ZEB2 SNAI2 SUV39H1 SUZ12 SNAI1 HDAC2 SIX1 KLF8 TCF4 TWIST1 TGFB1 EZH2 GRHL2 ELF3 ZEB1 GSC2 CDH1 SIRT1
